JURLMK1
Homo sapiens, Harmonizome dataset CCLE Cell Line Gene Expression Profiles

cell line derived from haematopoietic and lymphoid tissue (Cancer Cell Line Encyclopedia)

Set type: cell line
Association: gene-cell line associations by differential expression of gene across cell lines
Measurement: gene expression by microarray

High expression (536):
GFI1B, CD69, TPSAB1, PLA2G6, DEPDC4, ZBTB11, BSDC1, LMO2, PPHLN1, TXLNA, LRIF1, ZHX1, NPVF, ZNF222, TTC7B, ATAD2, YARS1, GTF3C5, RNF139, TYW2, ZNF451, CPXM2, MTSS1, CYP11A1, SYN3,
RCOR1, MOB1B, LCP2, NTAQ1, LAT, C10orf88, OGFOD2, EIF3I, FAM91A1, TANC1, ZNF805, ZNF419, FAN1, HHEX, EIF3D, PLXNA1, FRG1, FBXL13, TLR8-AS1, NTRK3, OR8G2P, PECR, N4BP2L2-IT2, PPIP5K2, SRP19,
INPP5B, ZMYM6, S100PBP, SLC22A23, DLX2, LINC02693, PRPSAP1, CHCHD6, TUBGCP5, MAP1LC3B, RNF169, CDT1, RAMP3, ITGA2B, R3HDM4, IRX1, RSL24D1, NSMCE2, MBNL2, NUDT4, FOXB1, ADAMTS14, DCAF4, GMPR, STAT5A,
SCYL2, KLHL8, PKD1, CTBS, C8orf76, DLX1, ANKFN1, ZNF175, SGCG, RBM46, UTP11, DCAF4L2, LOC100130992, VPS13D, OPLAH, MARF1, MSS51, HDAC7, LEPR, SF3A3, TOP1MT, CEP57, N4BP2L1, C5AR2, NDUFB9,
YRDC, EIF3L, COX19, LRATD2, ATP7B, TCF24, GRB10, PIM1, MTF1, GOT1, SENP7, SLC6A19, ACSM1, WASHC5, EXOC6, PCNP, DLC1, PHETA1, LOC100506457, SETD7, PDZD8, TBPL1, ATXN2L, CCRL2, CPAP,
ZNF277, ZNF34, SQLE, ZNF766, EGR1, TPST2, ZBTB39, ASIC4, GAB2, EEF1E1, DDIT4, FAM117A, HSPA9, CEP20, ZNF382, CIB3, RGS18, MAN2A2, RNF41, NSUN4, ZNF77, ADAMTS3, TENT2, CFAP161, CSF2RB,
CARD8, ZNF16, PANX3, ZNF263, LOC100129617, TLNRD1, RNF208, TTI1, NAT10, GHITM, GATA2, BTAF1, NR5A2, XPOT, APOC1, VAMP7, TMEM65, CPPED1, SYNE3, MYO16, PRG2, RBM39, TRAPPC6B, AKAP8L, EIF3J,
PSTPIP2, FAM20B, SCN4A, CCDC82, FBXO11, SLC39A3, RBCK1, LBR, KIF2A, RTN3, ODAD4, NOL4L, GSE1, STAT5B, TXN2, EIF2A, TMC6, SNIP1, ENPP3, STK40, TRAPPC11, KMT5A, GTPBP2, FSTL5, LARP1B,
RPL4, SRP72, KRT2, VN1R2, CCR4, UTY, H1-0, AGO4, PABPC1L, ABCB7, PRKAR2B, ZNF333, PIGA, TRIB3, PPP4R3C, HBB, TRDN, ZNF558, USP15, IL40, TSEN15, RNF44, TAL1, SLU7, MTHFR,
ZNF7, CIRSR, ZNF200, GRPEL2, CWC22, AKIRIN1, CMIP, ABCC4, CEBPG, FHL3, ZNF100, RNF24, LEO1, ISL2, SNORD114-3, MTHFD2, KLHL17, RHCE, RIN3, MIEF1, PPIL4, BIN2, CENPK, CHAC1, CR1,
ZSCAN9, SCARNA17, LOC100505718, MINPP1, ZGRF1, SNX5, FBXO7, ZC3H3, DIP2A, NANP, HSD17B11, TM6SF1, MKRN2, STARD8, CTNNBL1, SEC11A, ESYT1, KCNH2, YOD1, TUBE1, ZBTB48, OR14J1, NDE1, ITLN1, RACK1,
SOCS2, SAMSN1, FCER1A, CCDC174, KHDRBS1, ALOX12, SOS1, UBAC1, ZNF621, TRAPPC13, EEF2, BRWD1, ZNF311, RPL8, CBFA2T3, SPIN4, ATF6, PRR9, OSCAR, ZNF224, SF3A2, KLF1, ALAS2, ZNF850, ZNF555,
ZNF57, ANK1, TRPC4AP, H2BC3, ZNF155, UTF1, GTF3C3, EIF2S2, ABCG1, COL15A1, ASNS, SLC8A3, AFG2A, DOCK3, FNBP4, SIRAL2, GATA1, H4C2, SNRNP40, MAP3K7, ZNF644, TAB2, EP400, LONP1, GBGT1,
RLIM, STXBP5, CISH, BMX, GAB3, DCUN1D1, ZNF225, CCDC9, CEP120, UVSSA, MXD1, ANKRD34C, BLVRA, GTF2E1, INHBE, KDM7A, ACRBP, IL2RA, TFR2, BBC3, AP1S2, SNHG32, BCL2L11, NEK3, PRKCB,
SOSTDC1, LYL1, GPBP1L1, ZNF391, ZNF529, CPED1, TRAK2, SDE2, LARS1, ZMYND8, COLGALT2, FLJ32255, SLC11A1, HDAC6, AK2, FAM193B, EEF1D, TMEM163, BCL2L1, NUDT21, HCG11, BMP6, TBC1D31, PPP1R14C, MATK,
SPG11, GABBR1, CMPK1, NUFIP2, CCDC59, SLC18A2, KCNK6, ABRAXAS2, METTL14, EPB42, EGFL7, DIAPH1, ELOVL6, CSNK2A2, PTP4A2, VSIR, CTH, DOT1L, ZFP69, EPB41L5, MEG3, STON2, YIPF4, PLCL1, CR1L,
TAS2R5, IL10, C20orf203, EIF1, COL23A1, MORC3, FMO6P, RASSF1, HYOU1, ATF5, MISO1, HLTF, LAIR1, ZRANB1, HDAC10, LDB1, HBG2, AKAP17A, BEX4, AKAP19, NISCH, UROD, PGLYRP4, KRT73, NFE2,
MIIP, PTER, WAPL, JAML, LINC00294, RPS14, PDHX, GARS1, RHAG, LRRC14, CBX4, SIGLEC6, RAD17, SART1, RNF214, HERC1, HSPA13, OLAH, LIN52, ZNF518B, BMP2K, RECQL4, OTUD3, AGO2, PPP1R15A,
GDI2, IL17A, KCND1, KEL, CEP152, SIAH2, IL4R, ZNF473CR, EIF1B, PAQR3, NFATC3, CPEB4, ITGA9, APOOL, HYCC2, TAF1, SLC39A11, CKAP2L, FHIP2B, PNN, THOC5, ZNF223, NUDT16L2P, ZNF285, ZBTB16,
ZNF518A, ZNF461, RPL36, CEP164, NPAP1, CRKL, ADAT2, TRIB2, INTS6, KLRF1, RRN3P2, PLAGL2, ELK4, HDC, PRKCQ, SPN, GABPB1, ZMYM4, ZNF267, ZDHHC19, RNF220, PLCXD1, DOCK6, DNAJC4, NONO,
EIF2S3, USP44, AIMP1, FBXO42, EPB41L4A-AS1, ABHD14B, ARL5A, ATP2A3, SEPHS2, HBD, FGFR1OP2, MZT1, HNRNPF, HMBOX1, PIK3CA, PRKAG3, LBP, SCAND2P, C5AR1, SNHG6, ZNF136, KLF11, AARS1, LAMB2P1, XK,
LOC731424, ASB12, CLEC4M, PRICKLE1, SPTLC2, COMMD7, CNIH1, SNW1, TTTY10, NDUFS5, FAM76B

Low expression (197):
UBTD2 PSMB7 HRAS NDUFA8 RAD23B POLR2L MAPKAP1 SLC39A6 TMEM9B ARF3 SWI5 OSBPL11 ALG14 TRUB2 MYL2 TOLLIP ILK ROS1 PAFAH1B1 DBI LRRC8A ZNF232 MRPL17 ZDHHC16 ZDHHC12
IL36B NDUFAF8 CCDC121 KRT10-AS1 FAABTP ITGAE CYB5D2 UBE3C OAZ2 ADI1 ZNF385B UBAP1 SPACA3 LMBR1 PDX1 EIF5A DOLK ZFHX3 EXOC7 FITM2 FAM120AOS SLC35A5 EXOC3-AS1 ASTN2 ROR2
YTHDF2 WDR77 MED11 FKBP15 USP29 LRTOMT NKIRAS1 NRXN2 IMPA2 SPTAN1 IGLV5-45 FAIM RIDA THSD7B MED31 B3GALT6 TXNDC17 KRT10 PRPF4 ARFIP2 RIC8A ATP5IF1 MRO HGC6.3 ETS1
TUBA4A BANP ZBP1 ARPC5L ZC2HC1C HCFC1R1 PHF23 PRADC1 TMEM14A NKX2-3 EBF3 LINC00310 NDUFB2 CCDC185 VCP SNORA61 TIGAR SCPEP1 MFF FAHD1 TAF10 CRCT1 LRG1 TMEM63B ARSI
COMMD9 ISCA1 CRHR2 CREB3 PUM1 CIMAP3 CISD1 DERL2 FAM120A ATOX1 TMEM217 FAM9B CLTA TMEM256 TCL6 CDK5 LOC100506379 MRPL23 CCDC89 SHD GPS2 RBBP9 LOC285095 FASTK SLC31A2
ALAD ZIC1 SCAMP3 CD22 APPL1 EPN1 SLC25A51 ICMT-DT ELP1 PLXDC1 PNPLA2 CHRNA10 SCAMP1 OLFML1 EMC6 DNAJB2 TIMM22 ZNF469 TCTA MALT1 KIR2DL3 BORCS8 RNF121 TSLIG3A LINC00319
UBE2G1 CHST12 TMEM52B FAM89B HSF4 AOPEP NAA35 PRR23E ATP6V1D SPIC CTSD RSPO4 CLMB ADGRF1 SLC39A1 DNAJC30 PDE1B GGCX NKX2-8 CMTM1 ASPDH ANXA5 ZNF189 MEP1A RNF167
GSTA3 PIGO EIF4G2 CETN2 MS4A6E LMO7 GAGE1 AHSP RPL27A NRG2 ADAMTS16 SYNPO CRYGA SSC4D OSTM1-AS1 GPN2 TP53I3 PSENEN DBNDD1 ZDHHC18 SLC27A4 CRK
